# KAT6B

Organism: Homo sapiens
Source: miEAA, miRTarBase mature

microRNAs (17):
hsa-miR-1236-3p, hsa-miR-129-5p, hsa-miR-134-5p, hsa-miR-3118, hsa-miR-3136-5p, hsa-miR-335-5p, hsa-miR-340-5p, hsa-miR-3616-5p, hsa-miR-4311, hsa-miR-4439, hsa-miR-4513, hsa-miR-4795-5p, hsa-miR-573, hsa-miR-590-3p, hsa-miR-6831-3p, hsa-miR-6855-3p, hsa-miR-6857-3p
